Organism: Sus scrofa
Source: Gene Ontology annotations
Aspect: biological process
Evidence codes: IEA electronic annotation; ISS sequence or structural similarity

Genes annotated directly (2):
- TAF5L (TATA-box binding protein associated factor 5 like): involved in, IEA
- MYC (MYC proto-oncogene, bHLH transcription factor): involved in, ISS

Further genes annotated to more specific terms (2):
TP63, LBH

GO term: regulation of somatic stem cell population maintenance
Any process that modulates the frequency, rate or extent of somatic stem cell population maintenance.
Identifier: GO:1904672
Parent terms: is a regulation of stem cell population maintenance
Regulates: regulates somatic stem cell population maintenance
Child terms with annotated genes: positive regulation of somatic stem cell population maintenance (2)
